# formate metabolic process

Organism: Sus scrofa
Source: Gene Ontology annotations
Aspect: biological process
Evidence codes: IEA electronic annotation

The chemical reactions and pathways involving formate, also known as methanoate, the anion HCOO- derived from methanoic (formic) acid.

Genes annotated directly (1):
- MTHFD1L (methylenetetrahydrofolate dehydrogenase (NADP+ dependent) 1 like): involved in, IEA

Further genes annotated to more specific terms (2):
SHMT2 MTHFD2

Identifier: GO:0015942
Synonyms: formate metabolism
Parent terms: is a monocarboxylic acid metabolic process
Child terms with annotated genes: formate biosynthetic process (3)
